Cell type: Chandelier cell, Brain
Species: Mus musculus
Database: CellMarker 2.0
Cell Ontology: CL:0011005
Papers: Transcriptional Architecture of Synaptic Communication Delineates GABAergic Neuron Identity. Cell 2017 (PMID 28942923)
Tissue: Brain
Condition: normal

Marker genes (30):
- Cpne5 (copine V): single-cell sequencing (PMID 28942923)
- Dusp14 (dual specificity phosphatase 14): single-cell sequencing (PMID 28942923)
- Epb41l4a (erythrocyte membrane protein band 4.1 like 4a): reported as Epb4.1l4a; single-cell sequencing (PMID 28942923)
- Errfi1 (ERBB receptor feedback inhibitor 1): single-cell sequencing (PMID 28942923)
- Fam163b (family with sequence similarity 163, member B): single-cell sequencing (PMID 28942923)
- Fgf13 (fibroblast growth factor 13): single-cell sequencing (PMID 28942923)
- Gdf10 (growth differentiation factor 10): single-cell sequencing (PMID 28942923)
- Gpr12 (G-protein coupled receptor 12): single-cell sequencing (PMID 28942923)
- Hapln1 (hyaluronan and proteoglycan link protein 1): single-cell sequencing (PMID 28942923)
- Hs3st4 (heparan sulfate (glucosamine) 3-O-sulfotransferase 4): single-cell sequencing (PMID 28942923)
- Ibsp (integrin binding sialoprotein): single-cell sequencing (PMID 28942923)
- Ier2 (immediate early response 2): single-cell sequencing (PMID 28942923)
- Ifi27 (interferon, alpha-inducible protein 27): reported as Ifi27l1; single-cell sequencing (PMID 28942923)
- Krt12 (keratin 12): single-cell sequencing (PMID 28942923)
- L2hgdh (L-2-hydroxyglutarate dehydrogenase): single-cell sequencing (PMID 28942923)
- Mctp2 (multiple C2 domains, transmembrane 2): single-cell sequencing (PMID 28942923)
- Nanp (N-acetylneuraminic acid phosphatase): single-cell sequencing (PMID 28942923)
- Necab2 (N-terminal EF-hand calcium binding protein 2): single-cell sequencing (PMID 28942923)
- Pde3a (phosphodiesterase 3A, cGMP inhibited): single-cell sequencing (PMID 28942923)
- Pdlim3 (PDZ and LIM domain 3): single-cell sequencing (PMID 28942923)
- Peli1 (pellino 1): single-cell sequencing (PMID 28942923)
- Pthlh (parathyroid hormone-like peptide): single-cell sequencing (PMID 28942923)
- Pygm (muscle glycogen phosphorylase): single-cell sequencing (PMID 28942923)
- Ramp3 (receptor (calcitonin) activity modifying protein 3): single-cell sequencing (PMID 28942923)
- Rasgrp1 (RAS guanyl releasing protein 1): single-cell sequencing (PMID 28942923)
- Tgfb3 (transforming growth factor, beta 3): single-cell sequencing (PMID 28942923)
- Thbs1 (thrombospondin 1): single-cell sequencing (PMID 28942923)
- Trps1 (transcriptional repressor GATA binding 1): single-cell sequencing (PMID 28942923)
- Unc5b (unc-5 netrin receptor B): single-cell sequencing (PMID 28942923)
- Vcan (versican): single-cell sequencing (PMID 28942923)
